MAPK8IP1 (Homo sapiens): relations recorded in MSigDB transcription factor motif sets

MAPK8IP1 has its expression controlled by ONECUT1; REPIN1; SOX9; TCF3; TFAP4.